# mmu-miR-27b

Organism: Mus musculus
Source: miRecords validated targets

Validated targets (6):
- Adora2b (adenosine A2b receptor): PMID 20388705
- Ctnnbip1 (catenin beta interacting protein 1): PMID 19342382
- Mef2c (myocyte enhancer factor 2C): PMID 20736237
- Smad 4: PMID 19582816
- Smad 5: PMID 19582816
- Smad3 (SMAD family member 3): PMID 19582816
